# TIRAP-dependent toll-like receptor 4 signaling pathway

Organism: Bos taurus
Source: Gene Ontology annotations
Aspect: biological process
Evidence codes: IEA electronic annotation

The series of molecular signals initiated by a ligand binding to a toll-like receptor 4 where the TIRAP/MAL adaptor mediates transduction of the signal. Toll-like 4 receptors are pattern recognition receptors that bind bacterial lipopolysaccharide (LPS) to initiate an innate immune response.

Genes annotated directly (1):
- TIRAP (TIR domain containing adaptor protein): involved in, IEA

Identifier: GO:0035665
Synonyms: MAL-dependent toll-like receptor 4 signaling pathway; MyD88 adapter-like dependent toll-like receptor 4 signaling pathway; TIRAP-dependent TLR4 signaling pathway; TIRAP-dependent toll-like receptor 4 signalling pathway
Parent terms: is a toll-like receptor 4 signaling pathway; is a TIRAP-dependent toll-like receptor signaling pathway
